lipid transfer activity
Canis lupus familiaris, Gene Ontology annotations

Removes a lipid from a membrane or a monolayer lipid particle, transports it through the aqueous phase while protected in a hydrophobic pocket, and brings it to an acceptor membrane or lipid particle. This results in intermembrane transfer of lipids.

Identifier: GO:0120013
Synonyms: intermembrane lipid transfer activity
Parent terms: is a transporter activity; is a lipid carrier activity
Child terms with annotated genes: phosphatidylinositol transfer activity (7); glycolipid transfer activity (2); phospholipid transfer activity (25); sterol transfer activity (22); sphingolipid transfer activity (10); triglyceride transfer activity (1); lipid exchange activity (4)
Aspect: molecular function
Evidence codes: IBA biological aspect of ancestor; IEA electronic annotation

Genes annotated directly (5):
- CIDEA (cell death inducing DFFA like effector a): enables, IBA; IEA
- CIDEB (cell death inducing DFFA like effector b): enables, IBA
- CIDEC (cell death inducing DFFA like effector c): enables, IBA
- LOC102156509 (cell death activator CIDE-B): enables, IBA
- TTPA (alpha tocopherol transfer protein): enables, IBA; IEA

Genes annotated directly: enables, IEA (13):
PDZD8, ATG2A, BLTP3B, OSBPL10, PLEKHA8, GLTP, OSBPL3, GLTPD2, ATG2B, FABP1, OSBPL6, OSBPL7, CPTP

Further genes annotated to more specific terms (48):
A0A8I3MJC5, A0A8I3PY06, ABCA1, ABCA7, ABCG5, ABCG8, APOA1, APOA2, APOA4, APOA5, APOB, APOE, ARV1, C2CD2L, ESYT1, GRAMD1A, GRAMD1B, GRAMD1C, MTTP, NPC1, OSBP, OSBPL5, OSBPL9, PHETA1, PHETA2,
PITPNA, PITPNB, PITPNC1, PITPNM2, PITPNM3, PLEKHA3, PLEKHJ1, PLTP, PRELID1, PRELID2, PRELID3B, STAR, STARD3, STARD3NL, STARD4, STARD5, STARD7, TIPE3, TRIAP1, TSPO, VAT1, VPS13A, VPS13C
